TG(24:1(15Z)/18:3(9Z,12Z,15Z)/o-18:0)
Homo sapiens, Harmonizome dataset HMDB Metabolites of Enzymes

Link: http://www.hmdb.ca/metabolites/HMDB52300
Set type: metabolite
Association: protein-metabolite associations by manual literature curation
Measurement: association by literature curation

Genes (34):
APOA1, APOA4, APOA5, APOB, APOC3, APOE, CD36, CEL, CES1, CETP, CPT1A, CPT1B, CPT2, DGAT1, DGAT2, LIPA, LIPC, LIPE, LIPF, LIPG, LPL, MGLL, MOGAT1, MOGAT2, MOGAT3,
MTTP, P4HB, PLB1, PNLIP, PNLIPRP1, PNLIPRP2, PNPLA3, PNPLA4, SLC27A1
